Gene list: translation factor activity, RNA binding (GO:0008135)
Species: Caenorhabditis elegans
Database: WormEnrichr library GO Molecular Function GeneRIF
Set type: genes linked to the term through PubMed papers that mention both

Genes (11):
daf-16 eftu-2 gld-2 iff-1 lin-15B nos-1 nos-2 rab-11.1 rei-1 skn-1 tbx-2
